# ganciclovir

Organism: Homo sapiens
Source: DSigDB
Evidence: text mining of abstracts

Genes named with it (24):
- ACKR5 (atypical chemokine receptor 5): PMID 22402625, 22402625, 24060854, 21157824, 21157824, 21157824
- AURKB (aurora kinase B): PMID 20704565, 20704565, 23382684, 22552942, 23871165, 24007469
- CASP3 (caspase 3): PMID 20376580, 21717425, 22147660, 23799574, 20966520, 21924227
- CD4 (CD4 molecule): PMID 22801826, 20575098, 21498155, 24699683, 22149135, 21843351
- CD8A (CD8 subunit alpha): PMID 21869822, 22089382, 24992166, 19196381, 20379302, 22173076
- CSF2 (colony stimulating factor 2): PMID 21110219, 21412283, 21412283, 23196622, 20236175, 21739449
- CYREN (cell cycle regulator of NHEJ): PMID 21400833, 19940517, 25021353, 21387452, 23196622, 20236175
- DCX (doublecortin): PMID 20385829, 23213573, 23110048, 22723908, 22723908
- DDR2 (discoidin domain receptor tyrosine kinase 2): PMID 21850667, 21238430, 20132050, 24974430, 24823804, 20817124
- FLT3LG (fms related receptor tyrosine kinase 3 ligand): PMID 24501391, 24972258, 24972258, 24992166, 24992166, 24007469
- GFAP (glial fibrillary acidic protein): PMID 24039591, 23213573, 24060854, 21046558, 21046558, 22961591
- GJA1 (gap junction protein alpha 1): PMID 23978378, 23978378, 21566285, 21566285, 19851353, 19851353
- HPD (4-hydroxyphenylpyruvate dioxygenase): PMID 19763147, 21817196, 22053379, 20410926, 23354806, 24013708
- IL10 (interleukin 10): PMID 21915872, 21915872, 21904395, 21487108, 21046558, 22961591
- IL2 (interleukin 2): PMID 21719392, 20966520, 22935818, 22935818, 22996231, 23582229
- IL6 (interleukin 6): PMID 24321064, 24321064, 21946257, 21487108, 22867044, 24802527
- PML (PML nuclear body scaffold): PMID 22246835, 23680002, 23680002, 21605886, 21605886
- RHO (rhodopsin): PMID 22801826, 20689786, 20224473, 24568990, 22044356, 19996825
- SCARNA5 (small Cajal body-specific RNA 5): PMID 20539321, 22529983, 20113165, 23143656, 23952904, 22525671
- TAF8 (TATA-box binding protein associated factor 8): PMID 20499730, 20194695, 22312337, 22016974, 22541918, 23375740
- TCOF1 (treacle ribosome biogenesis factor 1): PMID 23373904, 21573500, 23723709, 20487549, 20626878, 20626878
- TP53 (tumor protein p53): PMID 21869822, 22174876, 20084481, 24639460, 20199127, 22736197
- TRAPPC9 (trafficking protein particle complex subunit 9): PMID 23174140, 19589205, 20460047, 23830978, 20727927, 24169337
- VEGFA (vascular endothelial growth factor A): PMID 22199368, 20693404, 23029422, 21157824, 21836632
